Histone deacetylases, class IIA (HDAC)
Homo sapiens, HGNC gene groups

Identifier: HGNC group 992
Parent terms: subgroup of Histone deacetylases, class II (HDAC)

Members (4):
HDAC4, HDAC5, HDAC7, HDAC9
